# regulation of SNARE complex assembly

Organism: Sus scrofa
Source: Gene Ontology annotations
Aspect: biological process
Evidence codes: IEA electronic annotation

Any process that modulates the frequency, rate or extent of assembly of the SNARE complex. The SNARE complex is a protein complex involved in membrane fusion; a stable ternary complex consisting of a four-helix bundle, usually formed from one R-SNARE and three Q-SNAREs with an ionic layer sandwiched between hydrophobic layers.

Genes annotated directly (1):
- LRRK2 (leucine rich repeat kinase 2): involved in, IEA

Further genes annotated to more specific terms (3):
- PRRT2 (proline rich transmembrane protein 2)
- SNCA (synuclein alpha)
- ANKRD27 (ankyrin repeat domain 27)

Identifier: GO:0035542
Parent terms: is a regulation of protein-containing complex assembly
Regulates: regulates SNARE complex assembly
Child terms with annotated genes: positive regulation of SNARE complex assembly (1); negative regulation of SNARE complex assembly (2)
